Autoimmune Hepatitis with Centrilobular Necrosis
Homo sapiens, DisGeNET, all sources

UMLS: C1332355
Class: Disease or Syndrome

Score 0.1 to 0.3 (6):
PDIA3, HLA-DQA1, HLA-DQA2, HLA-DQB1, ATXN2, SH2B3
